# GO0007216 g protein coupled glutamate receptor signaling pathway

Organism: Homo sapiens
Source: miEAA, miRWalk GO mature

microRNAs (2):
- hsa-miR-375-3p
- hsa-miR-103a-2-5p
